microRNA set: cholesterol monooxygenase (side-chain-cleaving) activity (GO:0008386)
Species: Homo sapiens
Database: miEAA, GO Annotations indirect mature

microRNAs (21):
hsa-miR-1262 hsa-miR-342-5p hsa-miR-3677-5p hsa-miR-4433b-3p hsa-miR-4651 hsa-miR-4664-5p hsa-miR-4701-3p hsa-miR-4709-3p hsa-miR-608 hsa-miR-663b hsa-miR-6736-5p hsa-miR-6737-5p hsa-miR-6747-5p hsa-miR-6748-5p hsa-miR-6756-5p hsa-miR-6766-5p hsa-miR-6769a-5p hsa-miR-6769b-5p hsa-miR-6812-5p hsa-miR-6819-5p hsa-miR-6890-5p
